negative regulation of oligodendrocyte apoptotic process
Canis lupus familiaris, Gene Ontology annotations

Any process that stops, prevents or reduces the frequency, rate or extent of oligodendrocyte apoptotic process.

Identifier: GO:1900142
Synonyms: down regulation of oligodendrocyte apoptotic process; down-regulation of oligodendrocyte apoptotic process; downregulation of oligodendrocyte apoptotic process
Parent terms: is a negative regulation of glial cell apoptotic process; is a regulation of oligodendrocyte apoptotic process
Regulates: negatively regulates oligodendrocyte apoptotic process
Aspect: biological process
Evidence codes: IEA electronic annotation

Genes annotated directly (1):
- GAS6 (growth arrest specific 6): involved in, IEA
